Disease: skin melanoma
Species: Rattus norvegicus
Database: Alliance of Genome Resources disease annotations
Description: A skin cancer that has material basis in melanocytes.
Identifier: DOID:8923
Synonyms: cutaneous malignant melanoma; cutaneous melanoma; hereditary dysplastic nevus syndrome; malignant melanoma of skin
Parent terms: is a melanoma; is a skin cancer
Child terms with annotated genes: familial melanoma (11)
Evidence codes: IEA electronic annotation

Associated genes (33):
- Stat3 (signal transducer and activator of transcription 3): marker via orthology, IEA based on STAT3 (Hsa)
- Gstm2 (glutathione S-transferase mu 2): implicated via orthology, IEA based on GSTM1 (Hsa)
- Ddr1 (discoidin domain receptor tyrosine kinase 1): marker via orthology, IEA based on DDR1 (Hsa) | implicated via orthology, IEA based on DDR1 (Hsa)
- Cdkn2a (cyclin-dependent kinase inhibitor 2A): implicated via orthology, IEA based on CDKN2A (Hsa)
- Chaf1b (chromatin assembly factor 1 subunit B): marker via orthology, IEA based on CHAF1B (Hsa)
- Hif1a (hypoxia inducible factor 1 subunit alpha): marker via orthology, IEA based on HIF1A (Hsa)
- Tyr (tyrosinase): implicated via orthology, IEA based on TYR (Hsa)
- Ccl12 (C-C motif chemokine ligand 12): implicated via orthology, IEA based on CCL2 (Hsa)
- Gstt1 (glutathione S-transferase theta 1): implicated via orthology, IEA based on GSTT1 (Hsa)
- Ccl2 (C-C motif chemokine ligand 2): implicated via orthology, IEA based on CCL2 (Hsa)
- Fancd2 (FA complementation group D2): marker via orthology, IEA based on FANCD2 (Hsa)
- Arhgap44 (Rho GTPase activating protein 44): implicated via orthology, IEA based on ARHGAP44 (Hsa)
- Brca2 (BRCA2, DNA repair associated): implicated via orthology, IEA based on BRCA2 (Hsa)
- Ctcf (CCCTC-binding factor): implicated via orthology, IEA based on CTCF (Hsa)
- Mmp1b (matrix metallopeptidase 1b (interstitial collagenase)): implicated via orthology, IEA based on MMP1 (Hsa)
- Cdkn2b (cyclin-dependent kinase inhibitor 2B): implicated via orthology, IEA based on CDKN2A (Hsa)
- Fanca (FA complementation group A): implicated via orthology, IEA based on FANCA (Hsa)
- Mir21 (microRNA 21): marker via orthology, IEA based on MIR21 (Hsa)
- Gstm1 (glutathione S-transferase mu 1): implicated via orthology, IEA based on GSTM1 (Hsa)
- Grm1 (glutamate metabotropic receptor 1): implicated via orthology, IEA based on Grm1 (Mmu)
- Aff4 (ALF transcription elongation factor 4): marker via orthology, IEA based on AFF4 (Hsa)
- Oca2 (OCA2 melanosomal transmembrane protein): implicated via orthology, IEA based on OCA2 (Hsa)
- Ret (ret proto-oncogene): implicated via orthology, IEA based on RET (Hsa)
- Icam1 (intercellular adhesion molecule 1): implicated via orthology, IEA based on ICAM1 (Hsa)
- Mmp1 (matrix metallopeptidase 1): implicated via orthology, IEA based on MMP1 (Hsa)
- Mmp2 (matrix metallopeptidase 2): marker via orthology, IEA based on MMP2 (Hsa)
- Eml1 (EMAP like 1): implicated via orthology, IEA based on EML1 (Hsa)
- Vdr (vitamin D receptor): implicated via orthology, IEA based on VDR (Hsa)
- Mmp9 (matrix metallopeptidase 9): implicated via orthology, IEA based on MMP9 (Hsa) | marker via orthology, IEA based on MMP9 (Hsa)
- Agt (angiotensinogen): marker via orthology, IEA based on AGT (Hsa)
- Cd40 (CD40 molecule): marker via orthology, IEA based on CD40 (Hsa)
- Dnmt3b (DNA methyltransferase 3 beta): marker via orthology, IEA based on DNMT3B (Hsa)
- Pdcd4 (programmed cell death 4): marker via orthology, IEA based on PDCD4 (Hsa)

Further genes annotated to more specific terms (9):
Braf Cdk4 Mc1r Mitf Pot1 Pot1b Stk11 Tert Xrcc3
